Organism: Mus musculus
Source: MSigDB 2026.2.Mm, Mammalian Phenotype Ontology

Members (13):
- Ppt2 (palmitoyl-protein thioesterase 2)
- Plp1 (proteolipid protein (myelin) 1)
- Ireb2 (iron responsive element binding protein 2)
- Gnptab (N-acetylglucosamine-1-phosphate transferase, alpha and beta subunits)
- Shank3 (SH3 and multiple ankyrin repeat domains 3)
- Mbp (myelin basic protein)
- Eif2b4 (eukaryotic translation initiation factor 2B, subunit 4 delta)
- Sptssb (serine palmitoyltransferase, small subunit B)
- Canx (calnexin)
- Gjc2 (gap junction protein, gamma 2)
- Eif2b5 (eukaryotic translation initiation factor 2B, subunit 5 epsilon)
- Robo2 (roundabout guidance receptor 2)
- Bicd2 (BICD cargo adaptor 2)

Set: MP_ABNORMAL_CEREBELLUM_WHITE_MATTER_MORPHOLOGY
any structural anomaly in the region of the cerebellum consisting of myelinated axons lying deep to the granule cell layer, excluding the deep cerebellar nuclei and the cerebellar peduncles
Exact source: MP:0009978
